microRNA set: mitochondrial matrix (GO:0005759)
Species: Rattus norvegicus
Database: miEAA, GO Annotations indirect mature

microRNAs (13):
- rno-miR-1-3p
- rno-miR-106b-5p
- rno-miR-132-3p
- rno-miR-145-5p
- rno-miR-181a-5p
- rno-miR-212-3p
- rno-miR-29a-3p
- rno-miR-29c-3p
- rno-miR-30a-5p
- rno-miR-30b-5p
- rno-miR-30c-5p
- rno-miR-34a-5p
- rno-miR-378a-3p
